Organism: Mus musculus
Source: Enrichr library Allen Brain Atlas 10x scRNA 2021
Set type: marker genes of a cell type
Resource: https://portal.brain-map.org/

Up-regulated or higher (24):
- Samd4 (sterile alpha motif domain containing 4)
- Tmem200a (transmembrane protein 200A)
- Trhr (thyrotropin releasing hormone receptor)
- Unc13b (unc-13 homolog B)
- A330102I10Rik (RIKEN cDNA A330102I10 gene)
- Trpc3 (transient receptor potential cation channel, subfamily C, member 3)
- Rnpep (arginyl aminopeptidase (aminopeptidase B))
- Gm28905 (predicted gene 28905)
- Zfp444 (zinc finger protein 444)
- Slit1 (slit guidance ligand 1)
- Myl4 (myosin, light polypeptide 4)
- Senp7 (SUMO1/sentrin specific peptidase 7)
- Ccdc12 (coiled-coil domain containing 12)
- Fbxo10 (F-box protein 10)
- Mcc (mutated in colorectal cancers)
- Il11ra1 (interleukin 11 receptor subunit alpha 1)
- Spata31f1a (spermatogenesis associated 31 subfamily F member 1A)
- Chrm2 (cholinergic receptor, muscarinic 2, cardiac)
- Stard5 (StAR related lipid transfer domain containing 5)
- Ldaf1 (lipid droplet assembly factor 1)
- Sh3gl3 (SH3-domain GRB2-like 3)
- Rnf152 (ring finger protein 152)
- Xkr6 (XK related 6)
- Tmtc1 (transmembrane and tetratricopeptide repeat containing 1)

Down-regulated or lower (21):
Auts2, Cdh10, Cntn5, Cyria, Dpp10, Gabbr2, Gng13, Itm2b, Mif, Mpped1, mt-Nd3, Nrxn3, Ralyl, Rapgef5, Rims2, Rplp0, Serp2, Shank1, Srgap3, Ube2ql1, Zeb2

Gene list: Mouse 305 L5 NP CTX
